dbGAP Gene-Trait Associations
Organism: Homo sapiens
Source: Harmonizome
Gene-trait associations curated from genetic association studies

Rhabdomyolysis: RYR2
  Necrosis or disintegration of skeletal muscle often followed by myoglobinuria. (Experimental Factor Ontology, EFO_0003867)
Citalopram: RORA, NOL4
  A racemate comprising equimolar amounts of (R)-citalopram and its enantiomer, escitalopram. It is used as an antidepressant, although only escitalopram is active. (Chemical Entities of Biological Interest Ontology, CHEBI_3723)
Thyroxine: STARD9
  An iodothyronine compound having iodo substituents at the 3-, 3'-, 5- and 5'-positions. (Chemical Entities of Biological Interest Ontology, CHEBI_30660)
Osteonecrosis: CYP2C8
  Death of a bone or part of a bone, either atraumatic or posttraumatic. (Experimental Factor Ontology, EFO_0004259)
Glycoproteins: CHI3L1
Leptin: DOCK2
Behavior, Addictive: CYP1A1, NCALD
  The observable, measurable, and often pathological activity of an organism that portrays its inability to overcome a habit resulting in an insatiable craving for a substance or for performing certain acts. The addictive behavior includes the emotional and physical overdependence on the object of habit in increasing amount or frequency. (Experimental Factor Ontology, EFO_0004347)
Eye: SCFD2, DENND2A, TSHR, PEX14, ESRRG, MYH9
  An organ of sight; especially: a nearly spherical hollow organ that is lined with a sensitive retina, is lodged in a bony orbit in the skull, is the vertebrate organ of sight, and is normally paired. (BRENDA Tissue and Enzyme Source Ontology, BTO_0000439)
Metformin: C11orf65
  A member of the class of guanidines that is the 1,1-dimethyl derivative of biguanide. (Chemical Entities of Biological Interest Ontology, CHEBI_6801)
hepcidin [Supplementary Concept]: HFE
  trait belonging to MESH category other (Database of Genotypes and Phenotypes)
Religion and Psychology: PLCE1
Nevi and Melanomas: NID1, PLA2G6
  disease cluster belonging to disease group cancer (Genetic Association Database)
Brain Waves: GNAS, ANXA13
  Am electroencephalogram measurement measures the wave-like oscillations of electric potential between parts of the brain. (Experimental Factor Ontology, EFO_0004357)
Fuchs Endothelial Dystrophy: TCF4, PTPRG
  A corneal dystrophy characterized by accumulation of focal outgrowths (guttae) and thickening of Descemet's membrane, leading to corneal edema and loss of vision. (Human Disease Ontology, DOID_11555)
Osteoarthritis, Knee: BTNL2, DUS4L, PARD3B
Tuberculosis: STXBP5, CDH13, PARD3B, DUSP14, ZNF229, AHCYL2
  A primary bacterial infectious disease that is located_in lungs, located_in lymph nodes, located_in pericardium, located_in brain, located_in pleura or located_in gastrointestinal tract, has_material_basis_in Mycobacterium tuberculosis, which is transmitted_by droplets released into the air when an infected person coughs or sneezes. (Human Disease Ontology, DOID_399)
Recombination, Genetic: RNF212
  Production of new arrangements of DNA by various mechanisms such as assortment and segregation, CROSSING OVER; GENE CONVERSION; GENETIC TRANSFORMATION; GENETIC CONJUGATION; GENETIC TRANSDUCTION; or mixed infection of viruses. (Experimental Factor Ontology, EFO_0004293)
Angiotensin-Converting Enzyme Inhibitors: ACE
  disease cluster belonging to disease group other (Genetic Association Database)
Meningioma: MLLT10
  A central nervous system cancer that are manifested in the central nervous system and arise from the arachnoid cap cells of the arachnoid villi in the meninges. (Human Disease Ontology, DOID_3565)
Immunoglobulin A: HLA-DQA1, IFIH1, CLEC16A, DGKZ, FAS
  disease cluster belonging to disease group immune (Genetic Association Database)
Mood Disorders: PBRM1
Myeloproliferative Disorders: JAK2
Glioblastoma: SSBP2
Marijuana Abuse: ANKFN1, UCHL5, CHST11
  A substance abuse that involves the recurring use of cannabis despite negative consequences. (Human Disease Ontology, DOID_9505)
Amyloid beta-Peptides: CYP19A1, RPSAP52, TOMM40
  disease cluster belonging to disease group neurological (Genetic Association Database)
Autistic Disorder: MACROD2, AUTS2, PPP2R5C
  An autism spectrum disorder that is characterized by symptoms across all three symptom domains (communication, social, restricted repetitive interests and behaviors), delayed language development, and symptom onset prior to age 3 years. (Human Disease Ontology, DOID_12849)
Suicide, Attempted: TMEM132C, KIAA1549L
  The unsuccessful attempt to kill oneself. (Experimental Factor Ontology, EFO_0004321)
Brain Mapping: ADAMTS18, TRABD2B
  disease cluster belonging to disease group neurological (Genetic Association Database)
Duodenal Ulcer: PSCA, ABO
  Adding UMLS CUI for Curling Ulcer C0013295. (Human Disease Ontology, DOID_1724)
Taste: HHLA1
